# hsa-miR-100-5p

Organism: Homo sapiens
Source: DIANA-TarBase v9

Targets supported by AGO-IP, Luciferase Reporter Assay, Microarrays, Western Blot, qPCR (1):
HOXA1

Targets supported by CLASH (37):
AGPAT3 ANAPC1 COX5A CTDSPL2 CUL1 DAZAP2 DCAF6 DDAH1 DNMT1 DPY19L4 FOXP1 FXN GFOD1 GRB2 H2AC11 HMGN1 HSPA14 MACROH2A1 MAP4 MBIP NDUFC2 NSF ORMDL1 PCBP1 PCBP2
PNRC1 PRDX1 PTP4A1 RIOK2 RPLP1 SEPTIN10 SERBP1 SF3B3 SNX4 UBA2 UBB VCP

Targets supported by CLASH, HITS-CLIP (1):
- UBQLN1 (ubiquilin 1)

Targets supported by CLASH, PAR-CLIP (1):
- NFIA (nuclear factor I A)

Targets supported by CLASH, qCLASH (1):
MT-CYB

Targets supported by HITS-CLIP (364):
AASS, ABCA1, ABCC4, ABHD4, ACADVL, ADAM10, ADCY1, ADD3, ADGRA3, ADGRL2, ADGRL3, ALDH18A1, AMD1, ANAPC2, ANGEL1, ANGPTL1, ANKAR, ANKRD50, ANXA2, AP1G2, APEH, APLP2, ARF6, ARFGEF3, ARHGEF1,
ARID1A, ARMC8, ASTE1, ATAD1, ATAD2B, ATF4, ATM, ATP5MC3, ATP6V0C, ATP9A, ATPAF1, ATRNL1, ATXN7, BIRC6, BMP2, BSDC1, CADPS2, CBX1, CC2D1B, CCDC88A, CCNT2, CDH13, CDK5, CENPS, CENPS-CORT,
CFAP20, CHAC2, CHD9, CLSTN3, CMTM6, CNOT1, CNOT4, CNOT6L, CNP, CNRIP1, COA5, COMMD10, CPT1A, CRYM, CTSC, CUL4A, CYP1A1, CYRIA, DAAM2, DAZAP1, DBN1, DCHS1, DCUN1D1, DDHD2, DENND2B,
DENND4C, DHRS7B, DIP2B, DLG1, DNAJC5, DOCK9, DPAGT1, DPYSL2, DRAM2, DTL, DUSP8, DYNC1I1, DYSF, EBF4, EI24, EIF2A, EIF4ENIF1, ELAVL3, ENSG00000260272, ENSG00000267477, ENSG00000282278, ENSG00000285982, ENSG00000291239, ERC1, ERC2,
ETV3, ETV5, EZH1, FAM111A, FAM199X, FAM91A1, FBLN2, FBXW11, FGFRL1, FIBP, FIG4, FIP1L1, FITM2, FLRT3, FLT1, FLT3, FMN2, FN1, FOXO3, FOXO3B, FTSJ3, G6PC2, GABRA4, GALC, GALNT2,
GCOM1, GEN1, GGCX, GK5, GLS, GMPS, GNAQ, GOLGA3, GOLGA7, GPHN, GPRIN3, GRIN2A, GRIN2B, GRK2, GSK3B, GTF2H2C, HECTD1, HECTD2, HERC3, HK1, HNRNPA1, HNRNPC, HNRNPL, HNRNPUL2, HS2ST1,
HSP90AA1, HSP90AB1, HTT, ICMT, INO80, IREB2, IRS2, ITGB4, JAM2, JPH1, JPH4, KBTBD6, KCNK10, KCNQ5, KHSRP, KLHL42, KRT222, LAMB2, LIN7C, LNPEP, LNPK, LRP1, LRP1B, LRP4, LRRC41,
MAGI1, MAN1A2, MAP4K4, MAPK4, MAPK8IP3, MAPT, MAST1, MBD5, MBNL1, MED13, MEF2A, MGAT2, MIGA1, MME, MON1A, MPZL1, MRPL15, MTMR3, MTRR, MYCBP2, MYH11, MYLK, MYO5A, MYO9A, MYZAP,
N4BP2, NALCN, NCAM2, NCBP2, NCOA2, NCOA3, NDE1, NDRG2, NFE2L1, NHEJ1, NR1D2, NR4A2, NR6A1, NREP, NRIP1, NTRK3, NUDT6, NUTF2, OGT, OLA1, OLFM2, OSBPL3, PAFAH1B1, PAK3, PALM,
PARM1, PC, PCM1, PCNX4, PDIA6, PELO, PITX1, PLAGL2, PLCB1, PLEKHA2, PLEKHA3, PODXL, PPFIA4, PPFIBP1, PPM1D, PPP1CB, PPP1R21, PPP3CB, PRDM4, PREP, PRICKLE1, PRKACB, PRPF8, PRRC2C, PSMB8,
PSMD1, PTK2, PTPN14, PTPN9, PTPRC, PTPRK, PTPRO, PWWP2A, RAB21, RAB3C, RADX, RALGPS1, RAP1B, RAP1GDS1, RASGRP3, RIC1, RIMKLA, RIOX2, RITA1, RPL15, RRAGC, RRAGD, RTCB, RUFY2, SALL2,
SAP18, SBNO1, SECISBP2L, SELENOT, SETD2, SETD3, SH3BP4, SH3RF1, SLC29A4, SLC35B3, SLC4A10, SLC4A7, SLTM, SMAD7, SORCS3, SORL1, SPRING1, SRPRB, SRRM1, SS18, SSR3, SSX2IP, ST3GAL2, STK4, STT3B,
STXBP4, TAB3, TAF2, TASOR, TBC1D22B, TBL1X, TCF12, TCF4, TET3, THBS1, THSD7A, TJP1, TMEM132A, TMEM150C, TNIK, TNKS, TNKS2, TNPO2, TNRC6B, TOR1AIP2, TP53BP1, TPR, TRAPPC8, TRIM71, TSPYL2,
TTC17, TTC39A, TTN, TUBGCP3, TXNDC17, UBE3C, UBXN6, UEVLD, UGCG, UNC13C, UQCC1, UQCRH, USP10, USP24, USP27X, USP32, USP47, VEZF1, VPS11, VPS13C, VSIR, VTA1, WDR48, WNK1, WTAP,
XNDC1N, XNDC1N-ZNF705EP-ALG1L9P, XPO1, XPO4, YIPF3, YLPM1, ZBTB20, ZC3H12C, ZEB2, ZMYM2, ZMYND11, ZNF526, ZNF568, ZNF780A

Targets supported by HITS-CLIP, Luciferase Reporter Assay (1):
HS3ST2

Targets supported by HITS-CLIP, Microarrays (9):
LRRC8B, PPP4R3B, TRIB2, PLPPR4, SUDS3, FGFR3, ATP6V1C1, KBTBD8, CAMK2D

Targets supported by HITS-CLIP, Microarrays, PAR-CLIP (3):
BAZ2A, FZD8, MYCBP

Targets supported by HITS-CLIP, Microarrays, PAR-CLIP, Western Blot, qPCR (1):
MTOR

Targets supported by HITS-CLIP, Microarrays, PAR-CLIP, qCLASH (1):
FZD5

Targets supported by HITS-CLIP, Microarrays, PAR-CLIP, qCLASH, qPCR (1):
SMARCA5

Targets supported by HITS-CLIP, Microarrays, qCLASH (1):
- DGCR2 (DiGeorge syndrome critical region gene 2)

Targets supported by HITS-CLIP, PAR-CLIP (34):
VAPB MYH9 PSMD14 FUBP1 KPNB1 KMT2C NUFIP2 TBCB ATP2B1 AFTPH ACLY ITPR2 MLF2 MTA2 RPRD2 TMEM140 PNPLA2 KMT2D GATAD2B TAOK1 GANAB CELSR2 RPL18A TPX2 SYNE2
CMIP POLR2B RAVER2 QARS1 UBAP2L WDR43 VCPIP1 BLTP2 STAM2

Targets supported by HITS-CLIP, PAR-CLIP, qCLASH (2):
- AGO2 (argonaute RISC catalytic component 2)
- EEF2 (eukaryotic translation elongation factor 2)

Targets supported by HITS-CLIP, qCLASH (5):
BRI3BP RBM12B SLC38A2 SPCS1 USP12

Targets supported by Luciferase Reporter Assay (1):
- FKBP5 (FKBP prolyl isomerase 5)

Targets supported by Luciferase Reporter Assay, PAR-CLIP, Western Blot, qCLASH (1):
IGF1R

Targets supported by Microarrays (213):
SGMS2, TRGC1, PTPRZ1, GKAP1, H2AC12, CCL7, CPLANE2, EDN1, IL6, HMGN5, KCNE4, CEP104, EPDR1, SLITRK5, PHLDB2, THAP5, DNAJB4, RASA3, PHC3, POU3F2, CISD1, CD14, HSPA4L, HSPE1, TBC1D16,
SORBS2, CDO1, RNFT1, IFT70A, TMEM135, SESN3, EIF1AY, CCDC171, CENPH, CCDC92, SPC25, FOLH1, CBFA2T2, DYNLRB2, FRZB, SLC2A12, SNX9, HIGD1A, RNF144B, SERF1B, RSRC1, XIAP, CCL2, EIF5, RAMP1,
MAP9, OR13D1, B3GNT2, CCSAP, CYP4F2, HECA, KIF14, SIGLEC6, ALX4, INPP4B, NID2, SLC7A8, PPID, SLC16A6, GPAM, SLC30A1, NPR3, ACE2, NPC1L1, TMTC1, GRHL1, MEF2C, SELENOP, ROCK1, SQOR,
EEA1, ABCB6, SPRR2B, NKIRAS1, SIAE, SLAMF1, LINC01547, CRYBG1, ARRDC4, HABP2, RNF8, TAF13, C18orf54, NUDT1, SLC7A11, MMP10, STOM, ZBTB34, SCN3A, PAMR1, TMEFF2, HOPX, CEP70, GOPC, NFYB,
BMPR2, LSM5, TOPAZ1, HOXA10, SESN2, MAGI2, BTBD3, DEGS1, CDKN1A, ARHGAP23, H4C9, DIO1, PLCXD2, CD47, H4C3, ARPP19, CXCL16, MID1, PCDHB16, CLCN5, HSD11B1, CCL5, GRAMD1C, CIB2, SERF1A,
GPR37L1, DNASE2B, PAPPA, B3GLCT, TFPI, SGSM1, ZBTB16, RFC1, FAM99A, MRPL57, C11orf52, MAP2, KCND3, SGPP1, CAMTA1, DENND2C, MMP13, RGS9BP, TYMS, FDX1, GALNT11, POU3F1, RIOX1, CLDN3, CASZ1,
MAFB, GPNMB, HMGB3, AKR1B10, LPGAT1, PLEKHF2, CTCFL, CXCL13, SERPINA12, RPA4, OR14J1, DLEU2L, CD99L2, GOLGA4, SPRR2E, HDIP1, GREM2, NEDD4, ZNRF2, KCTD6, HSPB2, ARL8B, NAP1L1, FABP5, CYP2C18,
CD209, ZNF322, TMEM41B, CIRBP, REEP3, RAB15, HYLS1, ZNF852, BPGM, HIPK3, FUT3, ADAM19, ANKRD52, TULP4, SEMA3C, MRPL22, NKX3-1, FLRT2, ASNS, RIMS1, NXNL2, PPM1H, SSB, EVI2A, PSMC3IP,
RPL36A, PIMREG, GXYLT1, HYCC2, PHF10, H3C1, CCDC59, ATP6AP1, MYBL1, GFM1, NTAQ1, CPEB3, KLHL24

Targets supported by Microarrays, PAR-CLIP (9):
- ATXN2L (ataxin 2 like)
- FZD7 (frizzled class receptor 7)
- HOXA3 (homeobox A3)
- IMPDH1 (inosine monophosphate dehydrogenase 1)
- KCTD10 (potassium channel tetramerization domain containing 10)
- SLC39A6 (solute carrier family 39 member 6)
- TTK (TTK protein kinase)
- UHMK1 (U2AF homology motif kinase 1)
- VLDLR (very low density lipoprotein receptor)

Targets supported by Microarrays, PAR-CLIP, qCLASH (1):
ZDHHC18

Targets supported by Microarrays, qCLASH (3):
- AP1AR (adaptor related protein complex 1 associated regulatory protein)
- SLC44A1 (solute carrier family 44 member 1)
- CDK6 (cyclin dependent kinase 6)

Targets supported by Microarrays, qCLASH, qPCR (1):
CDC50A

Targets supported by Microarrays, qPCR (2):
CTDSPL, NMT1

Targets supported by PAR-CLIP (303):
DIS3L, ZNF217, TIAM1, GDI1, TAB1, NELFB, CRTAP, ERBB2, AJUBA, ROGDI, ILRUN, SFPQ, NAT10, ERBIN, VAMP2, CUL3, ZFP36L1, GCM2, WIPF2, PLCB4, EFR3A, PPM1G, RERE, DDB2, IARS1,
SSRP1, ADAR, ENSG00000198211, TUBGCP4, PARP1, SNX12, NUCKS1, ARHGEF18, PHLDA1, BMS1, EGR2, ACTC1, MAVS, RANGAP1, XRCC3, TMEM223, RPL37A, CLTA, CLNS1A, GPRC5A, FAM168B, TMEM134, MCM3AP, ACTR3, MAP3K10,
MYO5B, KRI1, ZNF512B, UNC50, GSTP1, TARDBP, LDLR, ABCA2, PYGO1, SLC1A5, ANKRD10, WDR90, MIER3, TUBB, YARS1, PAK4, CREB3L2, UBE2L6, MRPL52, PPP1R8, CTDSP2, LATS2, TOMM70, PIEZO1, BLTP3A,
ABCF3, HNRNPH1, LRP11, SYNPO, SF3B1, H3-5, S100A14, MTERF3, BLOC1S5, XRCC6, RAPH1, KPNA3, H2BC12, ATXN10, EEF1A2, TDP1, IQSEC2, TNPO3, ORMDL2, LASP1, DMD, PXN, ANKRD11, CDK2AP1, FLNA,
PNN, RNF139, GIGYF2, VMA21, SEC24C, CLDN11, KSR1, ZNF804A, ADGRE5, USP5, TUBA1C, PLK3, SYNCRIP, ANXA11, EIPR1, TMEM63A, SMARCD2, DGKD, PRRC2A, TNS3, SLC29A1, SLBP, MCM5, SYAP1, RPL18,
TADA2B, FBXO46, IMPDH2, NXN, YBX3, PEX26, ZNF22, CPSF7, DPP9, B4GALNT3, IRF2BPL, NELFCD, ACACA, PHKA2, SHC1, STK17A, HAX1, PRC1, DYRK1A, CANX, WHRN, EIF1, FLNB, MEPCE, CALM3,
KIF1C, MYORG, CD4, NADK, PRMT5, PUF60, SEMA7A, NUCLEOLIN, KDELR2, PRDM1, PCTP, TUFM, RTEL1, SMARCC2, ZFP90, EGFR, FURIN, ZBTB4, KIAA1217, ZDHHC8, B4GALNT1, EIF3B, CSNK1E, RGS10, MISP,
AEN, CPEB4, ZNF106, SACK1G, PPP3CA, ATP5F1A, SLC25A22, WDR74, TTF1, SLC38A10, CBL, OGA, AIFM1, HUWE1, LARP1, CKB, CRKL, E2F3, ZC3H4, RBM22, UBE2H, MTCL1, MSL1, ELL, AHNAK2,
TRIR, CUEDC1, TXNRD1, AGGF1, GATA6, UBA1, ZFYVE19, TMC6, ENO1, RBM38, HIVEP2, RPL4, AP2B1, SETD1A, ODC1, TRIM35, HSPA5, MOB1A, AEBP2, TUBB4A, PTPMT1, YKT6, CPSF3, RBFOX2, AMMECR1,
ZBTB7B, ZNF197, SLC20A1, TRIM41, SCML2, VASP, RABGAP1L, ITGA3, ZSWIM6, PTK7, TNFRSF21, CRYZL1, TRIM37, NUP210, TMED2, GDI2, IP6K1, FUS, PGD, RBM17, CEP76, RNF220, PIM3, SPEM3, ATXN7L3,
LMTK3, MTCL2, POP5, PRR5-ARHGAP8, KDM5C, CCN1, LARP4, SPTBN1, POFUT4, SPTY2D1, TGM2, SDC1, ZC3H14, FBXW2, DUSP16, MTR, FZD2, NFATC3, MOB4, MAP2K3, SERPINH1, SBF1, ITGA5, BRK1, MKI67,
MYH14, CEBPB, FBXO11, RPL35, HERPUD1, PPFIA3, SMURF1, LAMA5, TUBB6, FUBP3, CEP170B, PTPRF, MLEC, MED13L, ABL2, PSME1, CDC42EP1, SLC29A2, MARCHF9, DLG5, INSR, TPT1, RNF40, PPP2R1A, TOP2A,
HNRNPDL, CDK16, HNRNPUL1

Targets supported by PAR-CLIP, qCLASH (10):
ATP2A2, ESRP1, FOXK1, ITPR3, MT-CO3, MT-ND6, RCN1, SCD, SPEN, TRIB1

Targets supported by Western Blot (1):
BCL2

Targets supported by qCLASH (63):
TXNDC12, RPL11, MDM2, MT-ND5, CCDC9B, LRRK1, PRDX3, PPIAL4A, ACVR2B, DYNC1H1, MTMR9, RPL10L, ONECUT3, EMG1, MT-ATP8, ZNF92, CTC1, NDUFB5, SSH1, AKAP12, DCBLD2, HIC1, RMND5A, MT-CO1, DESI2,
MT-ND2, HNF4A, TMEM256-PLSCR3, RABGGTB, DDIT4, FICD, PSMD12, MT-ATP6, MTCH2, AREG, MT-ND4, ZFP36L2, MT-ND1, TRIOBP, KLF10, ZC3H10, SELENOS, PNMA1, ELOVL6, SEC11A, PABPC1, MT-CO2, COX7B, TPRG1L, ZNF354B,
TNFRSF10B, SSU72L6, MKNK2, TMEM87B, PI4KA, NOTCH1, NSUN5, CAPNS1, MT-ND4L, PLCG2, TOP1, ATF6, HSP90B1
